female reproductive system disease
Mus musculus, Rat Genome Database disease ontology annotations

A reproductive system disease that impairs the ability to reproduce and is located in the uterus, vagina, cervix, ovaries or fallopian tubes.

Identifier: DOID:229
Synonyms: Female Genital Disease; Female Genital Diseases; Gynecologic Disease; Gynecologic Diseases
Parent terms: is a reproductive system disease; is a Female Urogenital Diseases
Child terms with annotated genes: ectopic pregnancy (1); oocyte/zygote/embryo maturation arrest (24); preterm premature rupture of the membranes (4); vaginal disease (37); prolapse of female genital organ (307); amenorrhea (67); fallopian tube disease (6); vulvar disease (27); endometriosis (8208); uterine disease (10877); infertility (404); premenstrual tension (1); Adnexal Diseases (11440); Sexually Transmitted Diseases (235); Female Genital Neoplasms (13356)
Further genes annotated only to more specific terms: 13611
Evidence codes: IAGP association of genotype and phenotype

Genes annotated directly (2):
- Defb19 (defensin beta 19): IAGP from MouseDO
- Smad2 (SMAD family member 2): IAGP PMID:16141389
